Organism: Homo sapiens
Source: miEAA, miRTarBase mature

microRNAs (45):
- hsa-miR-3157-5p
- hsa-miR-616-5p
- hsa-miR-1285-3p
- hsa-miR-375-3p
- hsa-miR-128-3p
- hsa-miR-7977
- hsa-miR-7151-5p
- hsa-miR-6821-3p
- hsa-miR-6512-3p
- hsa-miR-6089
- hsa-miR-5189-5p
- hsa-miR-196a-3p
- hsa-miR-4284
- hsa-miR-1976
- hsa-miR-939-3p
- hsa-let-7c-5p
- hsa-miR-373-5p
- hsa-miR-383-3p
- hsa-miR-4691-3p
- hsa-miR-3942-3p
- hsa-miR-4485-5p
- hsa-miR-378a-5p
- hsa-miR-6720-5p
- hsa-miR-451b
- hsa-miR-371b-5p
- hsa-miR-4437
- hsa-miR-6849-3p
- hsa-miR-661
- hsa-miR-6860
- hsa-miR-6501-3p
- hsa-miR-3187-5p
- hsa-miR-1193
- hsa-miR-2392
- hsa-miR-508-5p
- hsa-miR-6843-3p
- hsa-miR-183-5p
- hsa-miR-4257
- hsa-miR-766-3p
- hsa-miR-6790-3p
- hsa-miR-4696
- hsa-miR-6847-5p
- hsa-miR-4432
- hsa-miR-6848-3p
- hsa-miR-4454
- hsa-miR-612

microRNA set: SH3D19
